Organism: Xenopus laevis
Source: Alliance of Genome Resources disease annotations
Evidence codes: IEA electronic annotation

Associated genes (1):
- sftpa1.L (surfactant protein A1 L homeolog): implicated via orthology, IEA based on SFTPA1 (Hsa)

Disease: interstitial lung disease 1
An interstitial lung disease characterized by a progressive remodeling of the alveolar interstitium that has material basis in heterozygous mutation in the SFTPA1 gene on chromosome 10q22.
Identifier: DOID:0060941
Synonyms: ILD1; SFTPA1-RELATED CONDITION
Parent terms: is a autosomal dominant disease; is a autosomal recessive disease; is a interstitial lung disease
